# FURAMIDINE

Organism: Homo sapiens
Source: DGIdb

Targets (5):
- FEN1 (flap structure-specific endonuclease 1): DTC
- HSD17B10 (hydroxysteroid 17-beta dehydrogenase 10): DTC
- POLI (DNA polymerase iota): DTC
- POLK (DNA polymerase kappa): DTC
- PRMT1 (protein arginine methyltransferase 1): DTC
